GTF3C2
Homo sapiens, miEAA, miRTarBase mature

microRNAs (4):
hsa-miR-10a-5p, hsa-miR-16-5p, hsa-miR-24-3p, hsa-miR-92a-3p
